Dengue virus 2 Thailand/NGS-C/1944: curated Gene Ontology annotations
Source: UniProt-GOA
Evidence codes: EXP inferred from experiment; IPI physical interaction; ISS sequence or structural similarity

symbiont-mediated activation of host autophagy (biological process, GO:0039520)
- P14340 (Genome polyprotein): involved in, ISS

ATP hydrolysis activity (molecular function, GO:0016887)
- P14340: enables, EXP PMID:15917225

protein binding (molecular function, GO:0005515)
- P14340: enables, IPI with UniProtKB:P55265 PMID:23853584; enables, IPI with UniProtKB:P25963 PMID:24973451; enables, IPI with UniProtKB:Q15653 PMID:24973451

ribonucleoside triphosphate phosphatase activity (molecular function, GO:0017111)
- P14340: enables, EXP PMID:15917225

extracellular region (cellular component, GO:0005576)
- P14340: located in, ISS

host cell cytoplasm (cellular component, GO:0030430)
- P14340: located in, ISS

host cell endoplasmic reticulum membrane (cellular component, GO:0044167)
- P14340: located in, EXP PMID:16436383; located in, EXP PMID:23408612; located in, EXP PMID:17276984

host cell mitochondrion (cellular component, GO:0033650)
- P14340: located in, ISS

host cell nucleus (cellular component, GO:0042025)
- P14340: located in, ISS

virion membrane (cellular component, GO:0055036)
- P14340: located in, ISS
